Vargatef
Homo sapiens, Probes & Drugs

Targets (8):
- FECH (ferrochelatase): biochemical pActivity 5.49
- MELK (maternal embryonic leucine zipper kinase): biochemical pActivity 7.37
- PDGFRB (platelet derived growth factor receptor beta): biochemical pActivity 8.1
- FGFR1 (fibroblast growth factor receptor 1): biochemical pActivity 7.49
- KDR (kinase insert domain receptor): biochemical pActivity 8.42
- FGFR3 (fibroblast growth factor receptor 3): biochemical pActivity 8.23
- FLT1 (fms related receptor tyrosine kinase 1): biochemical pActivity 6.95
- PDGFRA (platelet derived growth factor receptor alpha): biochemical pActivity 8.08
